viscus (part 1 of 2)
Homo sapiens, Harmonizome dataset TISSUES Experimental Tissue Protein Expression Evidence Scores

An internal organ of the body; especially: one (as the heart, liver, or intestine) located in the great cavity of the trunk proper. (BRENDA Tissue and Enzyme Source Ontology, BTO_0001491)

Set type: tissue
Association: protein-tissue associations by integrating evidence from experimental studies
Measurement: association by data aggregation

Genes (5060):
DDI1 EEF1A1 ZNF592 MDGA1 ZEB1 NRIP1 HSPG2 CEBPB BFAR SPTBN4 SPTBN2 CCDC198 COL12A1 GPI MACF1 NHERF4 CCNB3 NCF1 COBL AHNAK AHNAK2 VMP1 ERGIC3 CALM2 CALM3
CALM1 TAGLN ATP5F1C NPC2 SELENOF RPL12 ENO1 ODC1 GHITM RPL18A PCNA ILF2 PPT1 NUCKS1 XRCC5 XRCC6 BHMT FTL REG1A SERPINB1 SERPINB6 HLA-B HLA-A ACTN1 ACTN4
EZR GDI2 GDI1 HGSNAT SERF2 LGMN ADIPOR1 TUBA1C TUBA1B TUBA1A ORM1 CALR CYP2D6 NFYC CCNI2 DCN RFPL4A RGS4 CD24 CTRB1 CKMT1B YBX1 STIP1 NCOA1 UBA52
MESD HNRNPA1 HSPD1 TPI1 CTSA CTSB CTSC CTSD CTSS UBA1 GLUL LYZ NACA CHCHD2 RPL7A CDH17 DEFA5 STRAP CNBP YWHAQ YWHAB YWHAE RPSA2 PPIB PPIA
RRM2 RRM1 ITGB1 RAN FGG FGA CEL SNRNP200 YY1AP1 HLA-DQA1 AARS1 XBP1 MUC4 FDFT1 IGF2 SST DYNLL1 GLO1 COL1A2 EPCAM WBP2 DDX24 DSP CAPZA2 RPL37A
COL17A1 FOS KRT6C KRT6A FOXRED2 MUC13 MUC12 RPS27 RPS24 RPS25 RPS23 RPS20 RPS28 TMBIM6 TMBIM1 DRD4 EMP1 TMSB4X WDR1 APOC2 PGK1 OXA1L CKAP2 OS9 ARG1
TMED4 TMED2 HNRNPU HNRNPK FASN HNRNPC HNRNPF CD59 H4C3 GARS1 EWSR1 OTUB1 HPX OAZ1 EEF1G EEF1D RPL8 RPL9 RPL6 RPL4 RPL5 RPL3 SCD ITM2C RPL7
SEBOX IGHG1 WDR45 ITM2B KLF6 PTGES3 LCN2 EPRS1 ECH1 NOP53 CYP2A6 ADAMDEC1 HSPA1B HSPA1A LAPTM4A PRSS8 MAT2A RACK1 FHL1 FTH1 S100A11 TNXB TNXA FLNA PRKCSH
TUBB HDAC1 PI4KAP2 CTNNA1 PTTG1IP B2M PSAP APP IGFBP3 IGFBP4 TXNIP CLIC1 BRD2 SRRM2 H3-3B H3-3A RAP1B ATP5F1A LMNA PDCL3 KRT5 KRT4 KRT8 SPTBN1 PRF1
H2AZ1 UBE2D3 LGALS3BP ACADVL SKAP2 DES ATP5F1B CLPS NHERF1 SLC40A1 KRT17 KRT16 KRT14 KRT13 KRT19 KRT18 TM9SF2 FUS SERPIND1 IGHV1-69 KPNA2 HSPB1 PEDS1 HDLBP CELA2B
TMEM59 GMDS LSR BPIFA1 PRPF8 CD177 TMSB10 QSOX1 AGR2 TRIM28 MYL12A NAP1L1 CANX SLC27A5 SKP1 AHCY DDX5 HLA-C SLC7A5 HLA-E ARMH4 DDX39B ACTB NOP56 SHMT2
WARS1 NPAS2 UBB UBC DAZAP2 TNFRSF10B CLCA1 APOL1 OGA PKM LAMP1 ASAH1 NONO EIF3C EIF3D PPY PTBP1 TICAM2 ARL6IP5 ARL6IP1 FAM182B TKT C4BPA BTF3 GPNMB
EIF3CL UBR4 CCNC CLPTM1L GSTP1 SDHA CAPZB HMGB1 EIF3H EIF3I EIF3L EIF3B EIF3E EIF3F ANXA1 ANXA2 ANXA5 ANXA4 PYGB BCAP31 GPRC5A AHSG PFN1 CALD1 SERPINC1
ACSM2B FLNB RAB7A HNRNPH1 PSEN1 SELENBP1 SNX17 SMTN NEFM NEFL SPINT2 MMADHC EEF1B2 APOA1 SPARC PRDX6 PRDX3 PRDX2 PRDX1 IFI27 ALDH1A1 FXYD3 RBP4 RHOA EIF2S2
HRG CTRB2 TMED10 IGHA1 TLN1 RPL37 RPL31 PHB1 P4HB STEAP2 TDO2 IGLC1 ITIH1 ITIH3 ITIH2 ITIH4 MYL6 MYL9 MYLK GORASP2 SURF4 ASNS ASS1 GRN ATP1A1
RAC1 VCP MYO1C LGALS4 JCHAIN CAP1 ADH4 HSP90B1 HLA-DRB1 FN1 GNAS UBE2I SLC44A4 C1S EIF1 S100A6 COPZ1 LUM RPS3A TFRC PDZK1 DDOST F2 HMGN2 PLP2
A1BG MDM2 CD63 SREBF2 GANAB CD74 NQO1 SHISA5 TPM2 TPM1 CCT6A PERP GAPDH SLC3A2 SMCR8 EIF4G2 EIF4G1 TACC2 RPL32 RPL30 ATF4 RPL23A BSG SARS1 HERPUD1
TSC22D1 CA2 NDUFA9 EIF5 SDCBP RBM6 RBM4 RBMX FBLN1 TGFBI CORO1C YWHAZ SNAP25 LITAF CCT8 CCT3 CCT7 CCT4 CCT5 ATP1B3 ATP1B1 RPL27A PGAM1 HMGA1 ADH1B
MLEC SLC30A8 CNN1 OLFM4 RPL13A LRPPRC FDPS RPLP2 RPLP1 RPLP0 APOA2 LRRC37B MUC5B CCN2 HADHB HADHA PHB2 MCM7 SQSTM1 FCGBP UMOD LASP1 MYBPC1 TCHH MDH2
KRT20 PDLIM1 CAPNS1 TM4SF1 SLC25A3 KPNB1 HUWE1 CELA3B PDIA6 PDIA4 PDIA3 CD164 MUC2 MUC1 FGL1 DDX41 EPS8L3 TXNDC5 CYP2E1 ARPC1A DDB1 FUCA1 ACTG1 ACTG2 SNORA29
ZNF207 IDH2 RPS15A QARS IFITM3 CTRC SLC26A3 NPM1 SCG5 SERP1 CDH1 RPL41 SLC5A6 RNF213 SEPTIN9 SEPTIN7 SEPTIN2 SARAF ST14 SEC23IP CSRP1 RBM12 MVP BCAR1 CD99
MAL2 CD9 ABCC8 TRAP1 ELF3 LDHA LDHB CFL1 SERPINH1 STK40 COX4I1 UQCRC2 UQCRC1 CFHR1 NDRG1 SRSF3 SRSF2 PIGR PIGT TALDO1 CDK5RAP3 NUCLEOLIN ARHGDIA CES2 HBA2
FAM3D ERBB2 SMPDL3A RPL36A SPDYE3 SNRPB REG3A EEF2 PYCR1 LIPF RTCB ATP6AP1 LCMT2 LRFN4 PTGFRN REG4 GNAI3 RPS13 RPS11 RPS10 RPS17 RPS16 RPS14 RPS19 RPS18
EIF4A1 EIF4A2 APCS AMY1C CLDN3 CLDN4 SNX22 TNFRSF1A AMBP VIM AP2M1 CSDE1 COL1A1 ARF1 ARF4 CD44 CD46 SMARCA5 CKB ANXA11 HSP90AB1 OR4F3 IGLJ3 SUMO2 HLA-DRA
MIR1244-1 RPL14 RPL15 RPL17 RPL10 RPL11 RPL13 RPL18 RPL19 MORF4L2 SAT1 GDF15 IAPP MYH11 PPP2R1A PGD PGC A2M HNRNPA2B1 AMY2A PCBP2 PCBP1 C1QL3 MARS1 SPARCL1
MYOF SLC12A1 GKN1 ATP5PB TAGLN2 GSS GSN PABPC1 ID1 GSTK1 SAA2 PPM1G C9 C3 PGA3 PGA4 PPP1CA ARPC5 DDX17 TRIP13 NPIPB3 SLC35A4 LTF SLC22A8 RPS27A
NDUFV1 LAMA1 ATP4A ATP4B UGT2B7 SERPING1 TSPAN3 TSPAN1 TSPAN8 THBS1 HSP90AA1 HSPA5 HSPA9 HSPA8 HNRNPDL TTR RPN1 RPN2 GCG RPS4X SLC25A6 SLC25A5 RPS7 RPS6 RPS5
RPS3 RPS2 VDAC2 RPS9 RPS8 RPSA RPL29 RPL28 RPL27 RPL26 RPL21 RPL23 RPL22 ACSL5 TMPRSS4 COL3A1 F11R CYP2C9 CYP2C8 SLC1A5 CEACAM1 CEACAM5 CEACAM7 CEACAM6 MCRIP2
STX17 IK GOT2 TMEM106C ACTA2 TSTD1 PEA15 MGAT4B TPT1 MYH9 PHF11 APLP2 CAPN1 HBG2 GPX2 LRRC75A EIF4B SND1 RPL10A USP1 BGN APH1A PLG ALDOA CPS1
ATRN FBL ITGA3 ITGA6 CRTAP CFB ERGIC1 ENTPD6 GCNT3 LPCAT3 SEC61A1 DDIT3 DDIT4 BTG1 PSMB8 PSMB7 PSMB5 PSMB4 PSMB2 PSMB1 BEX1 CHMP4B TEX28 MTCH1 SYT5
TIAL1 NBL1 MCL1 FKBP1A ACSS2 WNT2 AGXT PCNP C14orf119 ILF3 SAFB GBX2 ADAM15 PCSK2 DYNC1I2 TMC5 LAMB3 MPHOSPH8 SAMD4B HLA-DMB ABI1 TIMP1 C4B CYFIP1 KLHDC2
KLHDC3 MMS19 ABLIM1 RAB6A COX5A COX5B PDXK TPD52L2 PLOD3 APEH NPLOC4 ORM2 ALDH3A1 ANAPC5 PSMD11 PSMD13 RTF2 EXOSC10 CALU DHX29 PABIR3 SPRR3 PPA1 DCXR PAH
TLE5 INTS11 PDHA1 SEL1L3 CALCOCO2 RGS5 IFI30 FAT1 H1-4 HSD11B2 SLC38A1 SLC38A2 YBX3 NCOA4 FCHSD1 HNRNPAB HNRNPA3 CTSK CTSZ UBA2 SDS PNLIP IP6K2 ACOT13 MUCL3
BLTP2 CACTIN-AS1 SYNGR2 USP11 UBAC2 GSTA2 SIGLEC14 SYNPO2 PLD3 SCNN1A RUSC1 PPIF NAA50 TDP2 PI3 TF CYP3A5 BBOX1 DCTN2 DCTN1 RPS4Y1 ITGB4 MAT1A FGB MAP3K20
C1QBP HNRNPL HERC2 LRP5 MAP4 TUG1 RELA HDGF KLK6 COPS6 FAM168B ENO2 GPS1 ZFP90 EGR1 DNASE1L1 SNORD1C SFRP2 COL6A1 COL6A2 MORF4 DNPEP P2RX5 CALB1 ZCCHC14
DST CAPZA1 AP2B1 PVR KRT6B COMT LTA4H ZDHHC21 SOD2 SOD1 VWA1 SERPINA3 SERPINA5 SERPINA6 TAT MUC17 AGXT2 RAB5C BUB3 OGT SLC35H1 AUP1 RIC8A RPS26 RPS21
RPS29 CHMP1A GLG1 COX6A1 ATP6V1E1 PEBP1 CBX5 CBX3 PFKP SSR1 SSR2 SSR4 APOC3 APOC1 HM13 CHURC1 CDH16 BCL2L1 PCMT1 CPA2 CPA4 TMEM50A TMED3 BAIAP2L1 TMED9
HNRNPM HNRNPD SLC6A13 CD55 MFSD11 GTF3C5 TP53I13 SH3BGRL SERINC1 SERINC3 DCAF7 HMGCS2 HPD OAZ2 OAZ3 DVL3 TMEM69 PDXDC1 OARD1 WDR46 PRKDC MCAM KLF5 PHGDH NUP210
CDHR5 HARS1 DGCR2 NOX1 MTFR1 GLOD4 LAPTM4B ESYT1 GPBP1 MTHFD2 CYP2C18 AQP3 POM121 IGHV3-48 GATAD2A SPOP S100A10 S100A14 S100A16 EHF HSD17B12 MT2A PSMD8 PSMD4 PSMD3
PSMD2 COPS7B CRNN ATIC SYNM RSL1D1 POLE3 UBE2L3 STT3A SLC13A3 PLAT PMM2 DHX9 LRPAP1 SMAD3 DPT PNP PNN SYPL1 IGFBP1 HBE1 IGFBP7 IGFBP5 VIL1 ASAP2
OLR1 PLSCR1 H3-5 CCL21 CCL20 CUX1 CSNK1A1 GLYATL1 LDLR TFG MARCKS FOXH1 STAT6 KRT7 CHMP2B PHC2 GRK2 GLB1 APOE APOB APOH CABP2 LETMD1 ECE1 CAV1
HS3ST1 GBA2 ATP5PO ATP5F1D MPZL1 KRT15 KRT10 TM9SF4 TM9SF3 SPATS2L ACAA2 ACAA1 ARIH2 CMTM6 LAD1 CLK1 CYBA HSF1 B4GALT4 PSMA3 PDCD4 KARS1 ATP5IF1 MGST3 CBLIF
WDR77 PRPF6 DMBT1 PMEPA1 TRIM29 PPDPF MYL12B ECM1 NAP1L4 ABHD2 GTF3A PTPA TBC1D26 TBC1D28 ANKRD36 AK2 MME NOC2L LRRFIP1 SEC11A SEC11C ERP29 ABCA12 MAEA PLGLB2
TIMP2 IPO5 RAB8A SCPEP1 CMPK1 PLOD1 RAD21 MST1 FUT8 SFN STARD10 ETS2 MGAT1 MGAT5 MMP1 IRF2BP2 UBAP2L SUPT7L JUN JUP LTAP1 CTNND1 AKR1A1 RNF220 CYP2C19
TMX2 AQP1 APOL3 LCP1 ATP6V0C LAMP2 ALDH2 PARP1 CD81 CD82 BRI3 PTBP3 RCC2 SPTLC1 PRKAR1A SAR1B TMEM45B TK1 CIB1 LY6G5B UQCRH ATP6V0D1 PSMA2 PSMA1 PSMA4
PSMA5 CCNI NCKAP1 SMG7 AHSA1 TGM2 EIF3K EIF3M EIF3A NOL10 DNAJB1 DNAJB6 GREM1 SAE1 CHIA CAST ANXA7 ANXA6 M6PR PMS2 NXF1 CDC20 RPL35A GCN1 PPP1R12A
VPS35 THY1 TARDBP BANF1 IL32 HYOU1 PLA2G1B DDX56 GATM GATC GNB2 IL18BP CLN3 ACSM2A DEPP1 HNRNPUL1 TXN UROD ANPEP EI24 LPP GALNT3 KIF1C ZFP36 COPB1
COPB2 CTDSP2 TMEM87A NEUROD1 EIF4EBP2 SPINT1 HAX1 PLS3 XPO1 NOLC1 CIRBP AP3S2 CSTB SEC16A SORD GALE FXYD1 CHTF8 G6PC2 RCN1 RHOC RHOB HIGD1A NPR3 HOXB9
CTTN EIF2S1 EIF2S3 ECHS1 ENG SET CYP17A1 LTBR SETD5 PRSS23 TP53 MASTL WAC FARSB FARSA RNASE1 RNASE9 TOMM20 TOP2B TOP2A ECPAS SDC1 SNRNP70 NUMA1 IDH3B
TXNDC12 CNDP2 ENC1 FLOT1 COTL1 MACC1 NR4A1 NDUFB8 RBM39 GPA33 GAD1 GAD2 C12orf43 SLC22A6 NPDC1 CIZ1 TPP1 SPTB YME1L1 SUMF2 ATP5MC3 ATP5MC2 PSMF1 CSNK2A1 ATP2A2
RNF114 PIPOX ATG4D MLF2 CFLAR RSPH1 ASGR2 HLA-DPA1 VCL DNAJA1 MYO1D MYO1B LGALS9 LGALS3 TRNT1 TAX1BP1 BMP4 CHD4 TTC1 TTC3 MPI ZFP36L2 ADH5 REPIN1 DBNL
BHMT2 B3GNT3 AAMP PTK2 DDX21 DDX27 STOML2 FBLIM1 PTCD3 GPAA1 SLC44A3 HBB MUC20 TPX2 RNF4 MISP ACTR3 GDE1 NAPA LARP1 CDKN1A TMEM123 SLC35B2 S100A8 SEC24C
RUVBL1 RUVBL2 STX3 ENSA TFR2 YY1 CCDC39 COPG1 PLK2 MAGED2 PFDN1 PDE4DIP HMGN1 EFTUD2 FERMT1 CPB2 AOX1 KCNE2 CSNK1D SERPINF1 SERPINF2 HEPH WSB1 FTCD RGPD4
SPP1 RAB2A ETNK2 ETNK1 CA12 RAB25 TPM4 TPM3 FBXW7 ETFA TJP2 GBA1 ZFAT VARS1 RDH11 CD151 ABHD14A HPGD MKI67 RPL38 RPL39 RPL36 RPL34 RPL35 PLPP2
SDF4 SENP5 GFPT1 FCGRT TRA2B BAAT TSC22D3 TSC22D2 CA9 IARS1 COXFA4 EIF6 ANKRD10 SPRR1B SLC5A12 MYD88 CSE1L MARCKSL1 EBNA1BP2 SLC39A1 SLC39A7 TMEM63A RBM5 RBM3 HEXA
CA1 HEXB UFC1 VAMP3 VAMP8 SLC23A1 HSPH1 PLEKHB2 SEC13 CORO1B CORO1A MIDN FLII PLXNB2 SFXN2 CCT2 ASPH CTNNB1 WNK1 TOB1 TNIP1 ACIN1 SNX2 SNX5 AKR1C1
SELENOW NEU1 ADH1A HLA-DPB1 CNN2 EIF5B EIF5A SH3BGRL3 COPRS APEX1 NSMF HP1BP3 CHGB NCBP2 DRAP1 AP3D1 CDC42 YLPM1 DLD NUDT4 NUDT5 LARS1 KTN1 ARHGAP32 IGLV1-44
HIF1A ABCF1 PAX8 DSG2 KCNJ1 PEX19 RNF43 NCOR1 LRRC59 AP1M2 MT-ATP8 PSMC2 PSMC3 PSMC5 MARCHF6 IGKV1-5 LUC7L3 MATR3 ATG13 THRAP3 AIF1L WTAP CYP4A11 OR10A5 ZBTB45
AFM PPP1R1B AZGP1 ZNF816 RNPS1 DYNC1H1 CCNB1 TPD52 LIMA1 LAMC2 LAMC1 MDH1 SRP14 IRAK1 SERPINE2 PDLIM3 CDC123 C11orf58 RTN4 RTN3 IER3 PKP3 PKP2 RAB10 RAB1A
TMEM248 UGP2 NECTIN2 EHD1 SYDE2 GLUD2 UGT1A1 MUC6 FGL2 FABP1 DPAGT1 PRMT5 RBPJ PRICKLE2 NEK10 MLXIP AKR1C3 JUNB CELF1 CD14 ENPEP N4BP1 GNL3 MTDH AGMAT
H1-10 H1-0 CLU KNG1 COQ8A LMAN2 IDH1 ADGRE5 IFITM1 ATP11A SLC26A6 ARFGAP2 CLTRN SQOR PAICS AKAP13 PTMAP7 UHMK1 IMPDH2 LCE1D JTB IMMT SLC6A8 MAPRE1 YARS1
PARP9 KDELR2 KDELR1 PLEC ALB NFE2L2 NFE2L1 ARAP2 CYB5R3 TGOLN2 CYP11B1 INHBB MALL ABCC3 GOLGA4 PTMS DNM2 RAD23A SLC6A19 RNF17 RNF10 RNF13 COL4A2 COL4A1 XPNPEP1
RETSAT CFHR2 CFHR3 CFHR4 MYBL2 TUFM PSMA6 MBNL1 NDRG2 NDRG4 SRSF5 SRSF6 SRSF1 SRI SF3B3 EIF2AK1 SAP18 AKAP1 EIF2A DNAJC8 PMPCB PMPCA GUK1 MEP1A CARS1
ARHGDIB CES1 ERBB3 NDUFS1 NDUFS2 CLTC CPNE1 DNMT3A EFHB IFITM2 OR4N4 RBBP7 SECTM1 RBBP4 NARS1 GSPT1 NAMPT CAPN10 COX7C MPRIP RNASE4 CHORDC1 MLLT6 OAS1 UBAP1
RPS12 RPS15 RRAGC PTPRF PTPRC EIF4A3 C5orf58 C5orf52 LTBP4 STAR RAB11A CLDN2 CLDN7 MRFAP1 IRF2 IRF7 IRF6 DHCR24 PARK7 GUSB VIRMA BCL9L IDH3A LRP10 BBS1
AGT PIK3CA MAZ MAG MAF ARF3 ARF6 ARGLU1 SMARCA4 COL6A3 MRPL3 CYB561A3 GFUS APMAP SLF2 CIAPIN1 PTP4A1 PTP4A2 PA2G4 POLR2E POLR2A TMEM230 ANKHD1 WASHC1 TMCO1
CYP3A4 PEPD SGK1 ACP1 ACP2 VAT1 CDK4 PRKCA ILK CFC1B OXR1 NSF ERRFI1 TPTE LCTL MYH14 IVNS1ABP IFRD2 ADAR SF3A3 RNPEP CAPRIN1 CREBZF APOBEC1 FAU
RSRP1 AMY2B OAT CFTR TRMT1 C1QTNF9 CREB3L1 PRR13 TRIR MYOC CNOT1 CNOT6 SLC12A7 SLC12A2 GKN2 NELFCD DVL1 PSME2 PSME3 PSME1 ZMYND8 CLSTN1 CCR7 S100P PABPC4
PPME1 SLC10A1 POLD2 ID2 ID3 CELA2A RRBP1 SERBP1 SH2B1 CYB5B PCK2 PCK1 POR ST3GAL4 RBM42 CYP2S1 C5 CS CP NFKBIA PPP1CB SRP9 ZYX NUCB1 SRPRA
PPP2CA ARPC3 ARPC2 ITPR3 LAP3 CDC50A PGRMC1 NCLN HSBP1 MGLL MUC3A COPA COPE SFPQ PALLD RBMS1 SLC35A2 METTL3 PRG4 TINAG PTK2B PROM1 TXNRD1 MCM3 COASY
CRYBG1 IQGAP1 TUBA4A CST3 ATP6V1G1 CYCS DDX3X GPX1 SLC22A1 MYC HADH MRPS35 ALDH9A1 GPM6A CCND1 CCND2 TAF15 FH LAMA3 LAMA4 LAMA5 DYNLRB1 CCN1 ABR SRP72
MFSD1 ABHD14B MAGI1 UGT2B4 SELL ARLN CFC1 SERPINA1 CYC1 SCAMP2 DSTN GOLM1 SCP2 DOK7 VSIR HSPA4 GC DAP3 FOXC1 SHROOM3 MIOX CYP4F2 CYP4F3 ZNF600 TMSB4XP4
SEPHS2 PRELID3B KIF5B VDAC3 VDAC1 RPL24 ACSL6 NEURL1 TFF1 TFF2 CCNL2 NOMO1 SLC2A3 SLC2A2 SLC2A1 SF3B1 SF3B2 ADD3 FMOD FMO3 FMO1 SPRR2A GOT1 STMN1 BCAM
ELOVL1 AMY1A DUSP6 DUSP1 RHCG SUMO3 SPCS2 BZW1 BZW2 ZG16 PLEKHA3 GPR35 CD300LF CAPN2 PRRC2C TBC1D3P2 TKFC CLDN18 FKBP4 FKBP6 FKBP9 SNU13 GPX4 PARVA ST6GALNAC1
ARID1A SPTAN1 LRRC75B YPEL5 EIF4H BLCAP GBP2 GBP1 STAT1 SUCLG1 ALDOB HBG1 CAVIN1 TCOF1 ITGA5 CHST3 ITGAV IGF2R CKS1B ADPGK ABAT CFH CFD AAAS AAGAB
MAGT1 SPG21 GSDMD DLGAP4 PTPN18 PTPN14 HLA-DQB1 CHMP3 RPL36AL HOXA10 TDG JPT1 MPDU1 BBOF1 PDK2 EBP PDK4 ALPL PECR RAB3GAP2 BHLHA15 DAG1 ETHE1 KDM1A SLC36A2
BTG2 PSMB6 PSMB3 VPS13D VPS13C TMEM165 FOXN3 COL14A1 TAP1 TAP2 PHAX SLC17A4 SLC17A5 ITCH ST7 MTCH2 MTARC1 SMPD4 TTC27 SORBS1 SORBS2 FKBP10 BCLAF1 RPL17P9 VGF
EPB41L1 EPB41L2 ACSS1 DKK1 DNPH1 UFD1 BOK BOC DENND2D HAGH G3BP1 U2AF1L4 PCSK1 FAM151A CDC37 VPS28 LAMB1 LAMB2 LAMB4 MPHOSPH6 MGP ADSL JPT2 CPN2 CDC42EP1
TESC SLC22A2 ELAC2 KCNA5 ACACA ACACB ZDHHC3 PLA2G2A BACC1 CYFIP2 REG1B MRGPRF SERPINB3 SPRYD4 KLHDC4 SPATA13 SPATA17 HLA-G HLA-F SLC7A1 ZNF410 RASA3 BEX3 ABLIM2 SPTA1
CRYZL1 NAT8 TRMT112 MPC2 TSPAN13 RBPJL TMUB1 SYNCRIP MMAB ALG2 INSL5 SLA PHYH AZIN1 ZNF655 N4BP2L1 POC1B SNRPD2 GLDC PC MARK2 TPD52L1 WDR13 USP9X KCTD12
SLC25A37 SLC25A39 SLC25A38 STOM SSRP1 GPC3 NSD2 ALDH3A2 ANAPC1 ANAPC2 PSMD14 MOB4 NHSL3 EEF1A2 CHPF ZFHX3 PPA2 NUP62 CSF1R SIPA1 SHISAL2B CYTH1 CYTH4 DPH2 PAM
ARCN1 CD247 RILPL2 LYPD3 CALCOCO1 RGS2 MRPS6 CD27 MRPS2 LSM4 COL27A1 TMEM242 AKR7A2 GAMT MARCHF10 CTAGE8 H1-3 H1-5 GNMT CAB39 FAM27C HSD11B1 ALDH1B1 COX7A2L SMARCC2
LHX2 BLOC1S1 NADK2 CDIPT NCOA5 CISH SREK1 ERH FBN1 EEPD1 FRYL DEXI IDI1 TLNRD1 HNRNPA0 HOXA7 MINDY3 TYMP WWP1 CTSH CTSE CTSG PDPN WASHC5 UBA3
PWP1 PHF23 RPAIN PENK GNE INSM1 TMEM33 IP6K1 MYO15B CRHBP USP10 USP18 CRKL SLC35E2B FXR1 RHBDD2 KLC4 CHCHD3 TSPYL1 VWF SI C18orf32 NDE1 NUDC DEFA6
GSTA4 GSTA1 GSTA3 PROS1 HS6ST1 PLPBP TXN2 AGAP4 GDPD2 YWHAH YWHAG TNFRSF12A PPIG PPIE LLPH LZIC AMN AMT RBM23 EPHA2 ARL1 ARL2 TH TG MLXIPL
TAPBPL CPA1 SRSF11 SRSF10 RWDD2B SLC4A2 DCTN6 DCTN5 ITGB3 ITGB2 ITGB5 SLC37A1 FGR USP36 ALDH5A1 RNASEH2C MAOA HNRNPR ABCB1 GOLGB1 GADD45B GADD45G SLCO2B1 SHFL MKNK2
LRP2 LRP4 C8A C8B MAP7 C8G PLEKHF2 HLA-DQA2 MAPKAPK5 PDHB SGF29 AQP12B AQP12A PEF1 PPHLN1 TRAPPC1 C2orf42 GDAP2 NADSYN1 UBTF CDCA8 UBE2R2 COPS3 COPS4 COPS5
IGF1 CYP27A1 SSB ZNF331 UGDH PATL1 CIMIP2B TTC17 SLC31A1 INF2 PTDSS1 SFRP4 WAPL KIAA1217 CEMIP AADAC WBP1 PCM1 TGFB1I1 MRPL16 MRPL18 KDSR SNCG RTRAF NFKB1
NSA2 BAP1 ZCCHC10 UBE2J2 PTGR1 MTUS1 PHF3 BMS1 DSE CENPBD1P SLC22A23 TRPC4AP PPP1R14B SNW1 OCIAD1 SH3GLB2 CHERP MYADM KIAA0753 SEC14L2 SEC14L4 EFHD2 EFHD1 AKR1B1 MS4A1
ZNF148 DSC2 VWA8 RANGAP1 ISLR CARS2 MAPK1 CUZD1 CCL16 CCL19 SERPINA2 ANP32B ANP32CP ANP32A NEDD8 LMOD1 DAB2 COX6C NASP HCLS1 KRI1 PNPO CLDND1 RABAC1 ATRX
PREB TMBIM4 ENTPD5 STAMBP KIAA2013 EMP2 CCDC25 VHL UBE2G2 APBB3 WDR6 DIAPH1 SNX32 NREP KRTCAP2 MAB21L2 PRMT2 HSD17B2 HSD17B4 HSD17B6 UTP14A HTATIP2 SLC29A1 DDI2 GNL3L
ACADSB ERCC3 MRPS15 MRPS11 PFKM PFKL SNURF SSR3 APOC4 FASTK BECN1 TBC1D9B CREG1 CKAP4 CKAP5 FAM193B NPHS2 TMED5 ARPP19 TADA3 CD53 SRP54 H4C5 H4C8 H4C13
HIPK2 CTBP1 CTBP2 GTF3C1 GAR1 GART NAXD EEA1 CHID1 SLC47A2 SLC47A1 SERINC2 RPS6KB2 TPSB2 ST6GAL1 SULT2A1 POLR3E POLR3H HOXD1 CDK11A SCRN3 RBCK1 HMGCS1 ELAPOR1 HPN
FBP1 ADAM9 FEN1 ACO2 TMEM64 TMEM60 ITM2A UGT2B17 UGT2B10 OLFML3 HOOK1 CAMK2G CAMK2B C5orf24 MKRN1 ACO1 PRKD2 KLF2 VPS29 RARS1 PTGES2 CCAR1 F12 CEP15 F11
PTPRCAP UGT2B15 MRPS18B NOP14 VPS52 RTBDN DNAJC13 DNAJC19 EDF1 SUPT16H NUP214 TPGS2 SALL1 CYP1A2 ZMIZ2 HBP1 DHX15 DGCR6 SMIM24 NOX4 PGS1 UBE3C GET4 DKC1 PTGIR
DXO SCFD1 NR2C2AP AP3M1 ESYT2 CXCR1 CXCR5 CXCR4 PRSS3 RB1 FAM50A AQP2 AQP8 AQP9 ETNPPL FHL2 TP53BP1 DARS1 PIH1D1 S100A12 KLHL9 MAMDC2 TCTN3 SERPINB13 BSCL2
SYNE2 OTC DQX1 ULK3 UBL5 UBL3 HSD17B13 HSD17B11 HSD17B14 HEATR5B SAP30BP PSMD1 COPS7A DKK3 CERKL YEATS2 HDAC2 CSTA SRCAP TOMM40 TM7SF3 TM7SF2 ATP2C1 CERS2 GP2
ACSF2 LCT RARG SLURP1 TPRG1 COL18A1 NMT1 UBE2L6 NOL4L STT3B FAM8A1 SLC13A2 SLC13A5 TTLL10 PLAU ESRP1 ZC3H13 ZC3H18 GRINA NUP93 GTSE1 NOP2 CCN3 PLRG1 CNTF
ADNP IGFBP2 APLNR CYP8B1 PMS2P5 CLIC4 CDC5L SBDS AP2A1 AP2A2 PAGR1 RRP7A BRD8 SUPT20H AKIRIN2 AVPI1 CSNK1G2 SRRM1 ARHGAP27 ARHGAP26 ARHGAP24 DYNC1LI2 SPG7 KCNK3 SCAF11
GNA11 MFGE8 OGDH PEG10 CCL25 MAU2 BIN1 SULF2 LRRC41 FNDC4 ICMT FDCSP ATP6V0A4 CITED2 LLGL2 ACOX2 ACOX1 GAL3ST1 NANS BDH2 BDH1 SPG11 TMEM109 FRZB TMCC1
RPA1 RPA2 CHMP2A H2AZ2 H2AX MACROH2A1 THAP12 BAIAP2 FOXP1 POLDIP3 ALDH18A1 NUP85 YTHDF2 APOF APOM CCDC50 CCDC59 FBXO32 MBOAT7 ALAS1 ALAS2 MORC3 RBIS RAI1 ZNG1F
ZNG1A ACBD3 DFFA RNF19B HGFAC TRIP6 MRPL49 G0S2 CCDC6 HP TRMT2A PITPNA LMNB2 IL13RA1 MRPS27 MRPS24 MRPS22 MEMO1 SIGMAR1 ZNHIT1 NFS1 DEK MANEA P2RX7 NIPSNAP2
